# Abnormal Urine Homeostasis MP:0009643

Organism: Mus musculus
Source: Enrichr library MGI Mammalian Phenotype Level 4 2024
Set type: genes associated with a phenotype
Resource: http://www.informatics.jax.org/

Genes (88):
- Acad8 (acyl-Coenzyme A dehydrogenase family, member 8)
- Ace (angiotensin I converting enzyme)
- Adipoq (adiponectin, C1Q and collagen domain containing)
- Afmid (arylformamidase)
- Aga (aspartylglucosaminidase)
- Agtr2 (angiotensin II receptor, type 2)
- Aprt (adenine phosphoribosyl transferase)
- Aqp2 (aquaporin 2)
- Atp6v0a4 (ATPase, H+ transporting, lysosomal V0 subunit A4)
- Bhmt (betaine-homocysteine methyltransferase)
- Btd (biotinidase)
- Calca (calcitonin/calcitonin-related polypeptide, alpha)
- Cd63 (CD63 antigen)
- Cebpd (CCAAT/enhancer binding protein delta)
- Clcnka (chloride channel, voltage-sensitive Ka)
- Cldn17 (claudin 17)
- Cldn7 (claudin 7)
- Cltrn (collectrin, amino acid transport regulator)
- Crh (corticotropin releasing hormone)
- Ctbs (chitobiase)
- CYP4F11
- Dio1 (deiodinase, iodothyronine, type I)
- Dio2 (deiodinase, iodothyronine, type II)
- Eci1 (enoyl-Coenzyme A delta isomerase 1)
- Ethe1 (ethylmalonic encephalopathy 1)
- Fah (fumarylacetoacetate hydrolase)
- Fuca1 (fucosidase, alpha-L- 1, tissue)
- Gprc6a (G protein-coupled receptor, family C, group 6, member A)
- Grhpr (glyoxylate reductase/hydroxypyruvate reductase)
- Hadh (hydroxyacyl-Coenzyme A dehydrogenase)
- Hadha (hydroxyacyl-CoA dehydrogenase trifunctional multienzyme complex subunit alpha)
- Ppox (protoporphyrinogen oxidase)
- Hmbs (hydroxymethylbilane synthase)
- Hnf1a (HNF1 homeobox A)
- Hpd (4-hydroxyphenylpyruvic acid dioxygenase)
- Ifng (interferon gamma)
- Kcnj1 (potassium inwardly-rectifying channel, subfamily J, member 1)
- Lep (leptin)
- Lmna (lamin A)
- Lrp2 (low density lipoprotein receptor-related protein 2)
- M6pr (mannose-6-phosphate receptor, cation dependent)
- Man2b1 (mannosidase 2, alpha B1)
- Maob (monoamine oxidase B)
- Mep1b (meprin 1 beta)
- Psap (prosaposin)
- Ncoa1 (nuclear receptor coactivator 1)
- Neu1 (neuraminidase 1)
- Npl (N-acetylneuraminate pyruvate lyase)
- Pah (phenylalanine hydroxylase)
- Pepd (peptidase D)
- Prkar1a (protein kinase, cAMP dependent regulatory, type I, alpha)
- Prodh2 (proline dehydrogenase (oxidase) 2)
- Ptgs1 (prostaglandin-endoperoxide synthase 1)
- Ptgs2 (prostaglandin-endoperoxide synthase 2)
- REN
- Renbp (renin binding protein)
- Rrm2b (ribonucleotide reductase M2 B (TP53 inducible))
- Scnn1b (sodium channel, nonvoltage-gated 1 beta)
- Siglec15 (sialic acid binding Ig-like lectin 15)
- Slc10a1 (solute carrier family 10 (sodium/bile acid cotransporter family), member 1)
- Slc12a1 (solute carrier family 12, member 1)
- Slc13a2 (solute carrier family 13 (sodium-dependent dicarboxylate transporter), member 2)
- Slc14a1 (solute carrier family 14 (urea transporter), member 1)
- Slc17a3 (solute carrier family 17 (sodium phosphate), member 3)
- Slc22a12 (solute carrier family 22 (organic anion/cation transporter), member 12)
- Slc23a1 (solute carrier family 23 (nucleobase transporters), member 1)
- Slc25a13 (solute carrier family 25 (mitochondrial carrier, adenine nucleotide translocator), member 13)
- Slc26a6 (solute carrier family 26, member 6)
- Slc34a1 (solute carrier family 34 (sodium phosphate), member 1)
- Slc4a1 (solute carrier family 4 (anion exchanger), member 1)
- Slc4a11 (solute carrier family 4, sodium bicarbonate transporter-like, member 11)
- Slc4a4 (solute carrier family 4 (anion exchanger), member 4)
- Slc4a5 (solute carrier family 4, sodium bicarbonate cotransporter, member 5)
- Slc5a2 (solute carrier family 5 (sodium/glucose cotransporter), member 2)
- Slc5a8 (solute carrier family 5 (iodide transporter), member 8)
- Slc6a19 (solute carrier family 6 (neurotransmitter transporter), member 19)
- SLCO1A2
- Slco2a1 (solute carrier organic anion transporter family, member 2a1)
- Socs2 (suppressor of cytokine signaling 2)
- Sod2 (superoxide dismutase 2, mitochondrial)
- Trpv1 (transient receptor potential cation channel, subfamily V, member 1)
- Umod (uromodulin)
- Uox (urate oxidase)
- Upk2 (uroplakin 2)
- Vav3 (vav guanine nucleotide exchange factor 3)
- Vdr (vitamin D (1,25-dihydroxyvitamin D3) receptor)
- Wnk1 (WNK lysine deficient protein kinase 1)
- Wnk4 (WNK lysine deficient protein kinase 4)
